Organism: Danio rerio
Source: Gene Ontology annotations
Aspect: biological process
Further genes annotated only to more specific terms: 388
Evidence codes: IBA biological aspect of ancestor; IEA electronic annotation

Genes annotated directly (1):
- trpm4b.1 (transient receptor potential cation channel, subfamily M, member 4b, tandem duplicate 1): involved in, IBA; IEA

Genes annotated directly: involved in, IEA (56):
- tpcn1 (two pore segment channel 1)
- trpm3 (transient receptor potential cation channel, subfamily M, member 3)
- kcnq1.2 (potassium voltage-gated channel, KQT-like subfamily, member 1.2)
- kcnq1.1 (potassium voltage-gated channel subfamily Q member 1, tandem duplicate 1)
- tmem63ba (transmembrane protein 63Ba)
- kcnj4 (potassium inwardly rectifying channel subfamily J member 4)
- mcoln1b (mucolipin TRP cation channel 1b)
- kcnj20 (potassium inwardly rectifying channel subfamily J member 20)
- scn1lab (sodium channel, voltage-gated, type I like, alpha b)
- calhm3 (calcium homeostasis modulator 3)
- slc41a3 (solute carrier family 41 member 3)
- mcoln3a (mucolipin TRP cation channel 3a)
- p2rx4a (purinergic receptor P2X, ligand-gated ion channel, 4a)
- slc12a10.1 (solute carrier family 12 member 10, tandem duplicate 1)
- kcnj14 (potassium inwardly rectifying channel subfamily J member 14)
- trpm4a (transient receptor potential cation channel, subfamily M, member 4a)
- p2rx5 (purinergic receptor P2X, ligand-gated ion channel, 5)
- tmem63c (transmembrane protein 63C)
- cngb3.1 (cyclic nucleotide gated channel subunit beta 3, tandem duplicate 1)
- mcoln3b (mucolipin TRP cation channel 3b)
- trpm7 (transient receptor potential cation channel, subfamily M, member 7)
- calhm1b (calcium homeostasis modulator 1b)
- calhm2.2 (calcium homeostasis modulator family member 2, tandem duplicate 2)
- atp13a3 (ATPase 13A3)
- grin2db (glutamate ionotropic receptor NMDA type subunit 2D b)
- trpm5 (transient receptor potential cation channel, subfamily M, member 5)
- chrnb4 (cholinergic receptor nicotinic beta 4 subunit)
- p2rx3b (purinergic receptor P2X, ligand-gated ion channel, 3b)
- p2rx8 (purinergic receptor P2X, ligand-gated ion channel, 8)
- tmem63bb (transmembrane protein 63Bb)
- kcnj3a (potassium inwardly rectifying channel subfamily J member 3a)
- chrna1 (cholinergic receptor nicotinic alpha 1 subunit)
- slc41a2b (solute carrier family 41 member 2b)
- grin2cb (glutamate ionotropic receptor NMDA type subunit 2C b)
- cnga1b (cyclic nucleotide gated channel subunit alpha 1b)
- si:dkeyp-122a9.2 (si:dkeyp-122a9.2)
- trpm1b (transient receptor potential cation channel, subfamily M, member 1b)
- kcnj6 (potassium inwardly rectifying channel subfamily J member 6)
- piezo1 (piezo type mechanosensitive ion channel component 1 (Er blood group))
- ano6 (anoctamin 6)
- grin2da (glutamate ionotropic receptor NMDA type subunit 2D a)
- grin2ca (glutamate receptor, ionotropic, N-methyl D-aspartate 2Ca)
- pkd1a (polycystic kidney disease 1a)
- p2rx3a (purinergic receptor P2X, ligand-gated ion channel, 3a)
- slc41a2a (solute carrier family 41 member 2a)
- slc30a9 (solute carrier family 30 member 9)
- calhm5.1 (calcium homeostasis modulator family member 5, tandem duplicate 1)
- cax2 (cation/H+ exchanger protein 2)
- mcoln1a (mucolipin TRP cation channel 1a)
- slc12a2l (solute carrier family 12 member 2-like)
- kcnj2b (potassium inwardly rectifying channel subfamily J member 2b)
- slc41a1 (solute carrier family 41 member 1)
- cngb1a (cyclic nucleotide gated channel subunit beta 1a)
- cnga2b (cyclic nucleotide gated channel subunit alpha 2b)
- pkd1b (polycystic kidney disease 1b)
- ano10a (anoctamin 10a)

Genes annotated directly: involved in, IBA (6):
cnga3b cnga3a trpm1a cngb3.2 cnga4 cnga1a

GO term: monoatomic cation transmembrane transport
The process in which a monoatomic cation is transported across a membrane. Monatomic cations (also called simple cations) are positively charged ions consisting of exactly one atom.
Identifier: GO:0098655
Parent terms: is a monoatomic cation transport; is a monoatomic ion transmembrane transport
Child terms with annotated genes: iron ion transmembrane transport (8); copper ion transmembrane transport (3); sodium ion transmembrane transport (82); cadmium ion transmembrane transport (1); calcium ion transmembrane transport (122); manganese ion transmembrane transport (2); zinc ion transmembrane transport (22); potassium ion transmembrane transport (145); proton transmembrane transport (60); magnesium ion transmembrane transport (8)
